Organism: Rattus norvegicus
Source: Gene Ontology annotations
Aspect: biological process
Evidence codes: IEA electronic annotation; IGI genetic interaction; IMP mutant phenotype; ISO sequence orthology

Genes annotated directly (5):
- Bnip3 (BCL2 interacting protein 3): involved in, IEA; ISO
- Igf1r (insulin-like growth factor 1 receptor): involved in, IGI with UniProtKB:P15127 (occurs in cerebral cortex neuron; part of insulin receptor signaling pathway; occurs in extracellular region; has input ComplexPortal:CPX-1134; has output UniProtKB:P05067-PRO_0000000092) PMID:19406747
- Insr (insulin receptor): involved in, IGI with UniProtKB:P06213 (occurs in cerebral cortex neuron; part of insulin receptor signaling pathway; occurs in extracellular region; has input ComplexPortal:CPX-1134; has output UniProtKB:P05067-PRO_0000000092) PMID:19406747
- Oga (O-GlcNAcase): involved in, IMP PMID:17573462
- Tnf (tumor necrosis factor): involved in, IEA; ISO

Further genes annotated to more specific terms (35):
- Spast (spastin)
- Fyco1 (FYVE and coiled-coil domain autophagy adaptor 1)
- Adrb2 (adrenoceptor beta 2)
- Ppp1r10 (protein phosphatase 1, regulatory subunit 10)
- Sema5a (semaphorin 5A)
- Actn2 (actinin alpha 2)
- Htr1a (5-hydroxytryptamine receptor 1A)
- Calcoco2 (calcium binding and coiled-coil domain 2)
- Smcr8 (SMCR8-C9orf72 complex subunit)
- Vil1 (villin 1)
- Wnk1 (WNK lysine deficient protein kinase 1)
- Katnb1 (katanin regulatory subunit B1)
- Prr3 (proline rich 3)
- Carmil2 (capping protein regulator and myosin 1 linker 2)
- Eif5a2 (eukaryotic translation initiation factor 5A2)
- Setx (senataxin)
- Plek (pleckstrin)
- Ppp1ca (protein phosphatase 1 catalytic subunit alpha)
- Washc2c (WASH complex subunit 2C)
- Carmil1 (capping protein regulator and myosin 1 linker 1)
- Aurkb (aurora kinase B)
- Clec16a (C-type lectin domain containing 16A)
- Wdr1 (WD repeat domain 1)
- Cfl1 (cofilin 1)
- Dstn (destrin, actin depolymerizing factor)
- F2rl1 (F2R like trypsin receptor 1)
- Jmjd4 (jumonji domain containing 4)
- Trpv4 (transient receptor potential cation channel, subfamily V, member 4)
- Pdxp (pyridoxal phosphatase)
- Irgm (immunity-related GTPase M)
- Stmn2 (stathmin 2)
- Tom1 (target of myb1 membrane trafficking protein)
- Nes (nestin)
- Cfl2 (cofilin 2)
- Cracd (capping protein inhibiting regulator of actin dynamics)

GO term: positive regulation of protein-containing complex disassembly
Any process that activates or increases the frequency, rate or extent of protein complex disassembly, the disaggregation of a protein complex into its constituent components.
Identifier: GO:0043243
Synonyms: up regulation of protein complex disassembly; up-regulation of protein complex disassembly; upregulation of protein complex disassembly
Parent terms: is a regulation of protein-containing complex disassembly; is a positive regulation of cellular component organization
Regulates: positively regulates protein-containing complex disassembly
Child terms with annotated genes: positive regulation of translational termination (2); positive regulation of termination of DNA-templated transcription (5); positive regulation of autophagosome maturation (7); positive regulation of protein depolymerization (21)
